Organism: Homo sapiens
Source: Harmonizome dataset GO Biological Process Annotations 2025
Set type: biological process
Association: gene-biological process associations from curated gene annotations
Measurement: association by literature curation

Genes (11):
- CMA1 (chymase 1)
- COL4A1 (collagen type IV alpha 1 chain)
- CTSS (cathepsin S)
- FLRT2 (fibronectin leucine rich transmembrane protein 2)
- HMCN1 (hemicentin 1)
- HPN (hepsin)
- NID1 (nidogen 1)
- NID2 (nidogen 2)
- NTN4 (netrin 4)
- PXDN (peroxidasin)
- RAMP2 (receptor activity modifying protein 2)

Gene list: basement membrane organization
A process that is carried out at the cellular level which results in the assembly, arrangement of constituent parts, or disassembly of the basement membrane. (Gene Ontology, GO_0071711)
Link: http://amigo.geneontology.org/amigo/term/GO:0071711
